Irf1 (interferon regulatory factor 1) (part 3 of 3)
Mus musculus, UniBind robust binding sites

Method: ChIP-seq peaks with a well-placed motif match, within 1000 bases of a transcription start site; from most of the collection's experiments

Genes with a site, most supported first, continued:
Tmc6, Tha1, Cyth1, Ccdc40, Tbc1d16, Reno1, ENSMUSG00000085501, Mrpl12, Dus1l, Ogfod3, Hexd, Foxk2, Asxl2, 1110002L01Rik, Fkbp1b, Atad2b, Hs1bp3, Ttc32, Mycn, Slc66a3, Gm25821, Iah1, Adam17, Gm49586, ENSMUSG00000113774,
Cbll1, Ccdc71l, ENSMUSG00000092931, F730043M19Rik, Hectd1, Gpr33, ENSMUSG00000112412, Ralgapa1, ENSMUSG00000046747, ENSMUSG00000092949, Brms1l, Trappc6b, Gm32936, Klhl28, Togaram1, Fancm, Arf6, ENSMUSG00000052673, Nin, Arid4a, 3110056K07Rik, Timm9, 2700049A03Rik, Six1, Mnat1,
Gm33929, Syne2, Hspa2, 4930426I24Rik, Zfyve26, ENSMUSG00000097729, Exd2, Erh, Slc39a9, S2bpcox16, Synj2bp, Gm17191, ENSMUSG00000091947, Gm47748, Gm3791, Gm47943, ENSMUSG00000113052, Rnf113a2, Aldh6a1, Lin52, Batf, Vipas39, Gtf2a1, Zc3h14, Psmc1,
Gm10433, Gm48296, Gm10432, Gm53034, Gpr68, Ccdc88c, D130020L05Rik, Atxn3, Gm25203, Lgmn, Ubr7, Gm20604, Gon7, Gm28051, Btbd7, Clmn, Syne3, Glrx5, ENSMUSG00000088789, ENSMUSG00000113722, Ccnk, Setd3, Yy1, Gm34220, Ppp2r5c,
Gm19605, Gm26912, Zfp839, Cdc42bpb, Mark3, 2810029C07Rik, ENSMUSG00000113926, Tmem179, Ighv1-58, Esyt2, Gm48079, Asb13, Akr1c14, Pfkp, ENSMUSG00000076030, ENSMUSG00000113755, Chrm3, Mtr, Gli3, B230303A05Rik, Gm48444, Mplkip, Gm48776, Elmo1, Zkscan3,
H3c11, Zfp184, Gm11280, Gm11290, H4c8, Gm11335, H3c7, H2bc9, H1f2, H2bc3, H2ac5-ps, ENSMUSG00000106595, H1f1, H3c1, Aldh5a1, ENSMUSG00000086448, Irf4, Exoc2, ENSMUSG00000056257, ENSMUSG00000087276, Gm47662, Serpinb6a, 1110046J04Rik, ENSMUSG00000113883, ENSMUSG00000088573,
Gm48770, Fars2, Lyrm4, ENSMUSG00000114708, ENSMUSG00000100932, Riok1, Cage1, ENSMUSG00000114662, Gcm2, Edn1, Jarid2, Mylip, ENSMUSG00000062282, Tpmt, Kdm1b, ENSMUSG00000095214, Fgd3, Fbxw17, Diras2, Syk, Gm48550, Arl10, Rgs14, Pcbd2, Tifab,
Ctla2b, Gm49392, Gm47602, Slc35d2, Ctsl, Gm28557, ENSMUSG00000044081, Zfp65, Krabd5, 4930525G20Rik, ENSMUSG00000113909, Clptm1l, Cep72, Zfp825, Gm49763, ENSMUSG00000114372, ENSMUSG00000102969, Rps23, Ssbp2, Zcchc9, Gm47075, Aggf1, Gm48133, Gfm2, Nsa2,
Btf3, Gm9828, ENSMUSG00000114282, Gm41043, Cd180, Nln, Sgtb, Adamts6, 3830408C21Rik, Smim15, Ercc8, Ndufaf2, Pde4d, Gapt, ENSMUSG00000114307, Gm38397, Mtrex, Dhx29, Gzma, ENSMUSG00000114715, Fst, Gm47040, Kctd6, Thoc7, Psmd6,
ENSMUSG00000114676, Gm21738, Gng2, Ecd, Fam149b, ENSMUSG00000114937, Chchd1, ENSMUSG00000097577, ENSMUSG00000088456, Samd8, Polr3a, Zmiz1, Gm47920, Slmap, Pde12, ENSMUSG00000096052, Mir7672, Dcp1a, Gnl3, Ankrd28, Gm7707, Wdfy4, Arhgap22, Ghitm, Tspan14,
Prxl2a, Mat1a, ENSMUSG00000089901, Gm17173, Gm49180, Txndc16, Gpr137c, Cnih1, Gm48933, Gm18811, Dlgap5, Gm49004, Gm49310, Ap5m1, Tep1, Gm26782, Osgep, Apex1, Rnase10, Or6s1, Or5au1, Supt16, ENSMUSG00000097533, Or4e2, Gm30214,
Traj7, Traj6, Dad1, Ajuba, ENSMUSG00000072492, Zfhx2, Ap1g2, Cideb, Sdr39u1, Pspc1, Ift88, Cab39l, Setdb2, Arl11, Kpna3, Trim13, ENSMUSG00000098914, ENSMUSG00000097997, ENSMUSG00000098626, ENSMUSG00000115531, Wdfy2, Mir8098, Defb42, Mir124a-1hg, Zfp395,
Dpysl2, Gm5464, Rhobtb2, ENSMUSG00000114446, Egr3, Bin3, Polr3d, Mir320, Fhip2b, Med4, Htr2a, Rubcnl, Lrrc63, Gm49200, Cog3, Uchl3, Gm34589, Obi1, Gpc5, Tgds, Dnajc3, Gm49768, Dock9, Tm9sf2, ENSMUSG00000085615,
Card6, Rpl37, Ttc33, ENSMUSG00000087532, ENSMUSG00000115116, Gm16311, ENSMUSG00000088749, Lifr, Wdr70, ENSMUSG00000095663, Dnajc21, ENSMUSG00000088803, Zfr, Gm5468, Retreg1, Cct5, Atpsckmt, Gm32618, ENSMUSG00000089072, 9430069I07Rik, Rpl30, Vps13b, Polr2k, Rnf19a, Azin1,
Dcstamp, Eif3e, Trps1, Eif3h, Gm49212, Derl1, Atad2, Gm36677, Gm37947, Myc, Tg, Zfat, Arc, Gm28113, Maf1, Mroh1, Apol9a, Eif3d, Il2rb, Pick1, Gm49486, Josd1, Gtpbp1, ENSMUSG00000064409, Rps19bp1,
Adsl, Sgsm3, Mrtfa, Rangap1, Tef, Tob2, Gm49476, Cenpm, Smdt1, Arfgap3, Samm50, Siral2, Chkb, ENSMUSG00000079242, Gm44502, Gxylt1, Gm49173, Pced1b, Pfkm, Senp1, ENSMUSG00000097150, Cacnb3, Rnd1, Kmt2d, Gm49437,
ENSMUSG00000116506, Tuba1c, Smarcd1, Gm5475, Smagp, Acvr1b, Slc61a1, ENSMUSG00000052414, Atf7, ENSMUSG00000099099, Hnrnpa1, Itga5, Nckap1l, Hmox2, Ubald1, Mettl22, Carhsp1, Gm49960, Txndc11, ENSMUSG00000076258, Rsl1d1, 2610020C07Rik, Mpv17l, Pdxdc1, Bmerb1,
Ifitm7, Mzt2, Spidr, Gm7765, Crkl, Thap7, Gm49785, Cdc45, Ufd1, Polr2h, Map3k13, 1300002E11Rik, Etv5, Snord2, Gm46545, A230028O05Rik, Ostn, Fam43a, ENSMUSG00000116581, Dlg1, Pigz, Gm49731, Ncbp2, Ncbp2as2, Gm26419,
Gm15729, Wdr53, Fbxo45, Dynlt2b, Tnk2, Fyttd1, Rubcn, Iqcg, Rpl35a, Hacd2, Slc49a4, ENSMUSG00000086324, Polq, Gsk3b, Popdc2, Tmem39a, Tigit, Ccdc191, Qtrt2, ENSMUSG00000116605, Atg3, Slc35a5, Btla, Plcxd2, Pcnp,
Tbc1d23, Nsun3, Gm15555, Mir99ahg, Gm49604, 4930478L05Rik, B130034C11Rik, Gm22808, ENSMUSG00000083226, Mir6367, Son, Gart, Hlcs, Vps26c, Ripk4, Zdhhc14, Ezr, Tagap, Mpc1, ENSMUSG00000116940, Gm50433, Zfp52, 9330136K24Rik, Zfp943, Zfp942,
Gm7072, Tnfrsf12a, Srrm2, Amdhd2, Tbl3, Spsb3, Nubp2, Cramp1, Uqcc4, Antkmt, Luc7l, Lemd2, Hmga1, Gm49774, Trp53cor1, Rnf8, ENSMUSG00000098374, ENSMUSG00000117376, Zfand3, Gm50019, Pdxk-ps, Ephx3, Hnrnpm, Rps18, Vps52,
Gm50336, Clic1, Csnk2b, Gpank1, Ddx39b, Gm22589, Ddr1, ENSMUSG00000086867, ENSMUSG00000092219, Gnl1, Or2h2, Or2h2c, Or5v1b, Cenpq, Mmut, Cd2ap, Cdc5l, B230354K17Rik, Hsp90ab1, Vegfa, Cul9, Cnpy3, Ccnd3, Gm49947, Treml2,
Nfya, Mocs1, Gm20540, Gm19585, Rab5a, Kat2b, Zfp119b, Yju2, Gm16712, Mpnd, Sema6b, Safb, Gm49887, Gtf2f1, ENSMUSG00000109739, Dreh, Vapa, Txndc2, Ppp4r1, ENSMUSG00000097282, Myl12a, Gm49909, Mettl4-ps1, Lbh, Yipf4,
Gm17315, Gm19689, ENSMUSG00000117393, Calm2, Epcam, Fbxo11, Ppp1r21, Gm20939, Gm50024, Gm34804, Arhgap12, ENSMUSG00000117519, Rbbp8, Rmc1, Gm29199, Cabyr, Trappc8, Dtna, Zfp35, Zfp24, Ino80c, Mocos, Nrep, Gm10549, Reep5,
Brd8, Kif20a, Cdc25c, ENSMUSG00000097755, Etf1, Hspa9, Cd14, Hars1, Hars2, Zmat2, Pcdhb1, Gm15334, Rbm27, Gm4013, Gm4840, Ticam2, Gm49972, Tnfaip8, Cep120, Gm50283, ENSMUSG00000118051, Smim3, Arsi, Txnl1, Fech,
Nars1, Gm22567, Pmaip1, Chmp1b, Gm50169, ENSMUSG00000117889, Smad4, ENSMUSG00000095419, Myo5b, Ier3ip1, ENSMUSG00000117732, Ark2c, Haus1, Gm50209, Atp9b, Ptgr3, ENSMUSG00000109923, Gm50375, Chka, ENSMUSG00000082848, Aldh3b1, Gm50327, Gm54420, LOC132660285, Rab1b,
Sart1, Cfl1, ENSMUSG00000117966, Snx32, Ehbp1l1, Frmd8, Dpf2, Gm42067, Prdx5, Zfta, Rtn3, Nxf1, Snora57, 1810009A15Rik, Mir5136, Gm49416, Mta2, ENSMUSG00000114220, Asrgl1, ENSMUSG00000024658, Gm336, Ms4a14, Dtx4, Or5b105, Mir496b,
Ostf1, Carnmt1, Anxa1, 1110059E24Rik, Pabir1, Dock8, Rfx3, Cdc37l1, Ak3, Gm9895, Cstf2t, Lipn, Acta2, Kif20b, ENSMUSG00000087783, Btaf1, A330032B11Rik, Kif11, Hhex, Ffar4, Fra10ac1, Blnk, Pgam1, Pi4k2a, R3hcc1l,
Nkx2-3, BC037704, Gm50323, Scd4, Slf2, Mrpl43, Twnk, Tlx1, Npm3, Gm15491, Pprc1, Cuedc2, 2310034G01Rik, Trim8, ENSMUSG00000118040, Stn1, Mir8090, ENSMUSG00000092966, Itprip, Gm30381, Add3, Smc3, Gm50402, Eno4, Emx2,
Rab11fip2, ENSMUSG00000091378, Csf2ra, ENSMUSG00000082580, Phyh, Camk1d, Atp5f1c, Kin, Sfmbt2, Gm17490, Gm37160, Stam, Stamos, Cacnb2, ENSMUSG00000075525, Arl5b, Nsun6, Skida1, Apbb1ip, Abi1, Acbd5, Il1rn, Gm53031, Ubac1, Agpat2,
Gm25541, Gm13421, Rxra, Gfi1b, Ddx31, Gtf3c4, Urm1, Sptan1, Cstad, Ass1, Slc25a25, ENSMUSG00000085463, Phf19, Gm13448, Cntrl, Gsn, Glt6d2, Morn5, Ndufa8, Rc3h2, Gm27197, ENSMUSG00000087164, Nr6a1, ENSMUSG00000098320, Acvr2a,
Tnfaip6, Arl5a, A430018G15Rik, Arl6ip6, Prpf40a, ENSMUSG00000084938, 4930555B11Rik, Gm13546, Scn1a, ENSMUSG00000085386, Cers6, Dhrs9, Fastkd1, Gm13622, Myo3b, Rapgef4, Cdca7, Rps13-ps8, Sp9, Gm14425, ENSMUSG00000086813, Ccdc141, Dusp19, Gm13686, Gm13684,
Selenoh, Prg2, Gm13719, Slc39a13, Harbi1, Atg13, Ambra1, Mdk, Phf21a, Cry2, Cd82, Accs, Gm10801, Traf6, ENSMUSG00000085417, Gm13872, A930018P22Rik, Cstf3, Pax6, Arl14ep, Mettl15, Slc12a6, ENSMUSG00000096764, Emc4, Emc7,
Gm13967, Eif2ak4, Srp14, Inafm2, Knl1, Dnajc17, Zfyve19, Mga, Mapkbp1, Snap23, AV039307, Tmem62, ENSMUSG00000105465, Ccndbp1, Tubgcp4, Mfap1b, Frmd5, Ctdspl2, Mageb3, Eif3j1, ENSMUSG00000104603, Spg11, Coxfa4l3, Bloc1s6, Bloc1s6os,
Sqor, ENSMUSG00000085797, ENSMUSG00000065084, Gm17555, Gabpb1, ENSMUSG00000098024, Trpm7, Ciao1, Tmem127, Nphp1, Bcl2l11, Tmem87b, Zc3h8, AI847159, Gm25703, Sirpa, Stk35, Ddrgk1, Mcm8, Trmt6, ENSMUSG00000081243, ENSMUSG00000083879, Jag1, Snord17, Smim26,
Naa20, Gm14120, Pygb, Nanp, Sdcbp2, Trib3, H13, Bcl2l1, Ttll9, Dynlrb1, Edem2, Eif6, Gm16098, Rbm39, Scand1, Sack1d, Gm14221, 0610039K10Rik, Sys1, Ube2c, ENSMUSG00000086453, B4galt5, A530013C23Rik, Zfp64, Cass4,
ENSMUSG00000087442, Ctsz, Taf4, 4921531C22Rik, Slco4a1, ENSMUSG00000064422, Tcea2, Hnf4g, Pkia, Gm15467, ENSMUSG00000088004, Sirpd, ENSMUSG00000082766, ENSMUSG00000048106, Gyg1, Tbl1xr1, Nceh1, Mir3092, Mynn, Gm15462, Pik3ca, Zfp639, Mfn1, ENSMUSG00000098254, Sox2ot,
Gm42693, Fat4, Larp1b, Gm37199, Noct, Setd7, 5031434O11Rik, Gm38200, Cog6, Gm43804, Nhlrc3, Proser1, Commd2, Erich6, P2ry13, Slc33a1, Ssr3, ENSMUSG00000048916, 4931440P22Rik, Gm37305, Ptx3, Lxn, Mfsd1, Ppid, Tmem144,
Fbxw7, Gm38313, Cd1d1, Fcrl5, Sh2d2a, Prcc, Pmf1, Sema4a, Ubqln4, Lamtor2, Fdps, Gm22642, Gm15417, Cks1b, Shc1, Il6ra, Gm42809, Ltap1, Ubap2l, Gm53012, Slc39a1, Crtc2, Snapin, S100a10, Tdrkh,
Gm42464, Pi4kb, Psmd4, Sema6c, Cdc42se1, BC028528, Aph1a, Gm43554, Mtmr11, H2ac18, Fmo5, Pde4dip, Gm42819, Ptgfrn, Csde1, St7l, Capza1, 4930564D02Rik, I830077J02Rik, Gm42890, Atxn7l2, Taf13, Stxbp3, Eeig2, S1pr1,
Gm9889, Sass6, Trmt13, Gm43191, Gm4332, 4930432M17Rik, Fabp2, Mettl14, Gm43010, Gm43005, Tifa, Ap1ar, Pitx2, Sec24b, Lef1, Ppa2, Gm43254, Slc39a8, Bank1, Gm9408, Gm43402, Dapp1, Metap1, Eif4e, Mir1956,
Tspan5, Mir6381, Ctbs, Gng5, ENSMUSG00000105797, ENSMUSG00000106515, AI606473, Lrriq3, Fpgt, Srsf11, Gm24337, Ca8, Plekhf2, Virma, Gem, Pip4p2, Gm11874, Rmdn1, 4930480G23Rik, Gm11876, Ccnc, Ndufaf4, Ufl1, Manea, Gm11903,
Map3k7, Mdn1, ENSMUSG00000081592, Lyrm2, Pnrc1, Akirin2, Gm26049, Dcaf12, Enho, Gm12405, Rpp25l, Ccdc180, Nans, Trim14, Gm16731, ENSMUSG00000098518, Abca1, Gm12507, Ptpn3, Ptgr1, Gm12529, Bspry, Tex48, Tnfsf8, Gm11229,
Kdm4c, ENSMUSG00000085482, Zdhhc21, Ccdc171, Gm27046, Cntln, Rraga, Dennd4c, Ifna13, ENSMUSG00000081784, Gm13282, Gm13286, ENSMUSG00000086074, Gm12609, Mysm1, ENSMUSG00000086251, Fggy, Gm24468, Gm12795, 0610043K17Rik, Gm12798, Dynlt5, Slc35d1, Oma1, Ttc4,
Tmem59, Tceanc2, Yipf1, Cc2d1b, Gm12743, Ttc39aos1, Faf1, Lrrc41, Uqcrh, ENSMUSG00000028700, Tmem69, Gm26330, ENSMUSG00000095676, St3gal3, Ybx1, Gm37817, Gm8439, Cap1, Gm12926, Inpp5b, Thrap3, Gm25323, Ccdc28b, Khdrbs1, Zcchc17,
ENSMUSG00000077323, Gm28872, Taf12, Snora73a, Snora73b, Snhg3, Sesn2, Ptafr, Smpdl3b, Rpa2, Ppp1r8, Tmem222, Gpatch3, Pigv, Gm29942, Cnksr1, Nipal3, Hmgcl, Zfp46, Luzp1, Rnf186, Nbl1, Micos10, ENSMUSG00000086159, Szrd1,
Gm13055, Casp9, Ctrc, Zfp933, Rere, Zbtb48, Hes2, ENSMUSG00000081544, Acot7, Dffb, Cep104, Arhgef16, Atad3a, Atad3aos, Gm16008, Gm25982, Ttll10, AW011738, Samd11, ENSMUSG00000111895, ENSMUSG00000105800, Krit1, Fzd1, Sri, Crot,
ENSMUSG00000099209, Gm37153, Sema3a, Speer4cos, Cd36, ENSMUSG00000106269, Srpk2, 1700096K18Rik, Rbm33, Gm43386, A230098N10Rik, Slc35f6, Mir5625, Cenpa, Agbl5, Abhd1, Nrbp1, Gm9970, Gm43059, Rbks, Babam2, Ppp1cb, Pisd, Ywhah, Tmem129,
Tacc3, Gm43377, Tada2b, Cfap184, Gm42507, Man2b2, Wfs1, Stx18, Wdr1, Rab28, Cc2d2a, Gm16014, Gm43303, Lcorl, Pi4k2b, Zcchc4, Gm43395, Tmem156, Ugdh, Gm42725, AU023070, Sgcb, Gm43799, 1700031L13Rik, Cenpc1,
ENSMUSG00000106282, Grsf1, Dck, Pf4, Gm19619, Rchy1, Thap6, Mrpl1, Bmp2k, Prdm8, Enoph1, Cops4, ENSMUSG00000087786, Coq2, Abraxas1, Gm43514, ENSMUSG00000105826, Lrrc8c, Lrrc8d, Gfi1, ENSMUSG00000090030, Gm43592, Mtf2, Ccdc18, Tmed5,
Atp5me, ENSMUSG00000118523, Crlf2, Ddx51, Noc4l, Cryba4, Cmklr1, Gm17122, Gm42797, Gltp, 4930515G01Rik, 2210016L21Rik, Coq5, Dynll1, ENSMUSG00000086368, Cox6a1, ENSMUSG00000094377, ENSMUSG00000096243, ENSMUSG00000086849, Prkab1, Med13l, Gm43785, Slc8b1, Rasal1, Gm15749,
Trafd1, Fam216a, Gpn3, Mlxip, Vps33a, Clip1, Rsrc2, Denr, Ccdc62, Cdk2ap1, Kmt5a, Snrnp35, Rilpl1, Ddx55, Slc15a4, Gm43474, Mrps17, Sumf2, Chchd2, Crcp, Gtf2i, ENSMUSG00000106691, Lat2, ENSMUSG00000107322, Baz1b,
Orai2, Cux1, Epo, Gnb2, ENSMUSG00000090873, Mospd3, ENSMUSG00000105408, Pilra, Cops6, Zfp157, Zfp68, Gm42815, Pdgfa, Sun1, Ints1, Eif3b, Lfng, Tnrc18, Zfp12, Bri3, Pdap1, Bud31, Cdk8, Rpl21, Polr1d,
Gsx1, Pan3, Gm43460, Gm15408, Hmgb1, Gm43332, Vps50, Ppp1r9a, Sem1, Rpa3, Gm45062, Phf14, Gpr85, Mdfic, Tes, Gm15473, Cav1, Cped1, Pot1a, Gm20756, Gm37321, Gm17172, ENSMUSG00000099073, Gm44296, Gm37728,
2210408F21Rik, Wdr91, ENSMUSG00000095986, Fmc1, Kdm7a, Gm49041, Slc37a3, Gm16272, Clec5a, Gm4744, Trbv5, Cul1, ENSMUSG00000052241, Krabd3, Gm16630, Zfp775, Igf2bp3, Fam221a, Hnrnpa2b1, ENSMUSG00000098538, Prr15, 9130019P16Rik, ENSMUSG00000107627, Hpgds, 2610300M13Rik,
Vmn1r39, Il12rb2, Gm42889, ENSMUSG00000104819, ENSMUSG00000076530, Fabp1, Rnf103, Mrpl35, 0610030E20Rik, Gm45051, ENSMUSG00000107546, Gm32591, Dctn1, Tet3, Gm44011, Timcc, Tia1, A430078I02Rik, Gm44187, Sec61a1, Gm44430, Gm1965, Aldh1l1, Gm14573, Slc6a6,
ENSMUSG00000108574, Nr2c2, Arl6ip5, Mitf, Gm20696, Eif4e3, Rybp, Gm44101, Gm22591, Setd5, Gt(ROSA)26Sor, Brpf1, Ogg1, Gm15492, Tada3, Arpc4, Tatdn2, Atg7, Rpl32, Snora7a, Washc2, 9530062K07Rik, Gm44154, Gm6227, ENSMUSG00000042087,
Rasgef1a, Adipor2, Mir706, Wnk1, Slc2a3, Foxj2, Gm26826, Necap1, Clec4a3, Clec4n, Clec4e, ENSMUSG00000055818, Ing4, Gm44597, Lpar5, ENSMUSG00000101191, Akap3, Rad51ap1, Ferry3, Gm4968, Cracr2a, Klrb1a, ENSMUSG00000107946, Gm26160, ENSMUSG00000098268,
ENSMUSG00000107898, Atf7ip, Gm44140, Gm44106, Aebp2, Gm44013, Etnk1, ENSMUSG00000107802, Myadm, Pira12, ENSMUSG00000108712, Gm15931, Gm44881, Gm24537, Rpl28, Zfp524, Fiz1, Gm44973, Zfp580, U2af2, Gm45133, Epn1, Gm45069, Gm20715, Clcn4,
Mir5620, Gm3912, ENSMUSG00000110139, Bicra, Dhx34, C5ar1, Ptgir, Sympk, Foxa3, ENSMUSG00000097266, Polr1g, Gm23099, Clasrp, Apoe, Gm19345, Zfp235, Irgc, ENSMUSG00000108360, Plaur, Pinlyp, Xrcc1, Arhgef1, Atp1a3, Zfp574, Shkbp1,
Prx, ENSMUSG00000087371, ENSMUSG00000108592, Zfp607b, ENSMUSG00000109143, Zfp59, Zfp607a, Zfp780b, Fbl, ENSMUSG00000109015, Supt5, Fbxo17, Rinl, Ech1, Mir7668, Zfp260, Lin37, Psenen, U2af1l4, Gm49396, Rbm42, Tmem147, Tmem147os, Gm10640, Wtip,
Lsm14a, ENSMUSG00000108732, Cebpg, ENSMUSG00000108333, Cebpa, Ankrd27, Rgs9bp, Uri1, Gm30684, ENSMUSG00000108332, Zfp175, Gm44818, Zfp719, Klk1b11, Gm45135, 2410002F23Rik, Gm26247, Gm28496, 1700008O03Rik, Josd2, Napsa, Atf5, ENSMUSG00000074141, Nup62, Rras,
Nosip, Prrg2, Pih1d1, Aldh16a1, Snrnp70, Nucb1, Dbp, Rpl18, Gtf2h1, Hps5, Tubgcp5, Nipa2, ENSMUSG00000087178, E030018B13Rik, Klf13, Fan1, Mphosph10, ENSMUSG00000087834, Mir7057, Lrrk1, Mef2a, ENSMUSG00000108427, Chaserr, Gm7580, Mir9-3hg,
Arpin, Gm44949, ENSMUSG00000108757, Gm45206, Ngrn, Prc1, Hddc3, Iqgap1, Gm44899, Stard5, Gm16638, Zfand6, Rab38, Rps13-ps2, Gm44995, Me3, ENSMUSG00000092071, Picalm, 2310010J17Rik, Gm45222, Ccdc89, Kctd14, Ints4, Rsf1, Clns1a,
Rsf1os2, Tsku, Gm44507, Emsy, Gm33882, Gdpd5, Rps3, Snord15a, Coa4, Xntrpc, Rnf121, Xndc1, Nup98, Rhog, Or51k1, Fhip1b, Gm22504, Rrp8, Ilk, Gvin4, Nlrp10, Eif3f, Akip1, Dennd5a, Ipo7,
Zfp143, ENSMUSG00000073867, Ampd3, Ctr9, Calca, Plekha7, ENSMUSG00000108359, Smg1, 4930583K01Rik, Itpripl2, Vps35l, ENSMUSG00000108979, Lyrm1, Dcun1d3, Pdzd9, ENSMUSG00000108935, Polr3e, Dctn5, Palb2, Arhgap17, Kdm8, Nsmce1, Sbk1, Atxn2l, Gm21984,
Pagr1a, Pagr1b, Maz, Zfp553, Zfp771, Zfp747, Fbrs, Itgam, ENSMUSG00000108596, ENSMUSG00000108578, Armc5, Zfp696, Rusf1, Mcmbp, Sec23ip, Gm44672, Wdr11, Abraxas2, Fgfr2, Ctbp2, ENSMUSG00000093032, Bnip3, Gm16201, Zfp511, Tubgcp2,
Zfp941, Rplp2, Snora52, Tnni2, Tssc4, Dhcr7, Ppfia1, Gm44776, Mcemp1, Map2k7, Gm49320, Abhd13, Lig4, ENSMUSG00000096957, Cul4a, Pcid2, Erich1, ENSMUSG00000074461, Vps36, Mrps31, Gm45453, Smim19, Slc20a2, Vdac3, Polb,
Gm45412, Sfrp1, Adam9, Plekha2, ENSMUSG00000110148, Ash2l, Zfp703, Gm45267, Rab11fip1, Eif4ebp1, Rnf122, Rbpms, Leprotl1, Tnks, ENSMUSG00000054247, Gm8291, ENSMUSG00000109688, Gm38414, Slc7a2, Pdgfrl, Gm16192, Mtus1, Cenpu, Gm45481, ENSMUSG00000100706,
Aga, ENSMUSG00000109797, Clcn3, ENSMUSG00000045746, Marchf1, ENSMUSG00000087266, ENSMUSG00000110514, Zfp869, Rex1bd, Gm45546, Pgpep1, Lsm4, ENSMUSG00000080058, Ifi30, ENSMUSG00000110575, Pik3r2, ENSMUSG00000100691, Myo9b, Haus8, ENSMUSG00000110685, Zfp709, Zfp617, Hsh2d, Cherp, Slc35e1,
ENSMUSG00000097000, Tmem38a, Smim7, Large1, Tom1, Gm45822, Gm45435, Smarca5, Inpp4b, Dnajb1, Gipc1, Gm50464, Calr, ENSMUSG00000087685, Vps35, Orc6, 4921524J17Rik, 1700051O22Rik, Neto2, Mir8109, ENSMUSG00000098534, Rbl2, Mt2, Gm7418, Cnot1,
Got2, Tmem208, Fbxl9, Fhod1, Slc9a5, Plekhg4, Tsnaxip1, Edc4, Dpep2, Pla2g15, Tango6, Sntb2, Terf2, Mir7075, Nfat5, Psmd7, Glg1, Syce1l, Gm16118, Atmin, ENSMUSG00000104484, Irf8, Def8, Nup133, Gm45890,
Fsaf1, Gnpat, Disc1, Rbm34, Itgb1, Mmp7, Tmem123, Yap1, Gm45494, Cwc15, Kdm4d, Mre11a, Ankrd49, Bkgd, Gm5119, Chordc1, Zfp26, Icam1, ENSMUSG00000097439, Zfp809, Herpud2, Septin7, Gm25346, Gm27201, Ccdc15,
ENSMUSG00000110992, Gm16096, Sorl1, 4930546K05Rik, Oaf, H2ax, ENSMUSG00000105072, Gm48853, Vps11, Cd3g, Mpzl3, Gm48840, Il10ra, Bud13, Gm47197, Pts, Gm47077, Ddx10, Skic8, Ireb2, Gm7435, Rcn2, Peak1, Snx33, Prmt2ip,
Cox5a, Gramd2a, Myo9a, Senp8, ENSMUSG00000111147, Gm19208, Kif23, ENSMUSG00000111232, Pias1, Aagab, Iqch, Rpl4, Zwilch, Dennd4a, Pdcd7, Dapk2, Herc1, Lactb, Vps13c, Bnip2, Gm28731, Gtf2a2, Ccnb2, Rnf111, Mindy2,
Aqp9, Tcf12, Gm37879, Gm37663, ENSMUSG00000096559, Gm27233, Arpp19, Myo5a, Lrrc1, ENSMUSG00000099094, Slc17a5, Senp6, 4930554C24Rik, Gm48821, Ibtk, ENSMUSG00000103715, Tpbg, Gm8282, ENSMUSG00000094179, ENSMUSG00000094263, Snhg5, Zfp949, Gm26423, Morf4l1, Gm20561,
Plscr1, Plscr4, Gm25417, Dipk2a, Slc9a9, U2surp, Trpc1, Gk5, ENSMUSG00000100522, Pik3cb, Dbr1, Pccb, Trf, Nphp3, Gm33054, ENSMUSG00000102144, Tmem115, Tusc2, Gnai2, Klhdc8b, Ccdc71, Arih2, Cdc25a, Map4, Gm42433,
Elp6, Ptpn23, ENSMUSG00000052724, Cmc1, Gm17399, ENSMUSG00000084608, Plcd1, Oxsr1, Gm49427, Rpsa, Rpl14, ENSMUSG00000110730, Snrk, ENSMUSG00000111605, Limd1, Lztfl1, Gm2774, Gpkow, Wdr45, Gm45208, Otud5, Glod5, Mid1ip1, Gm14493, 5730405O15Rik,
Usp9x, Gpr34, Mir221, Gm14884, Ndufb11, Rbm10, Dock11, Septin6, C1galt1c1, Stag2, Gm37564, Utp14a, Aifm1, Cd40lg, ENSMUSG00000082083, Mtmr1, Cd99l2, Vbp1, ENSMUSG00000088278, Gm14742, Spin4, Mir223hg, Gm50476, Jpx, ENSMUSG00000099189,
Mir421, Mir374b, Mir374c, Tlr13, P2ry10b, Brwd3, 2810403D21Rik, Hmgn5, Apool, Gla, Hnrnph2, Morf4l2, ENSMUSG00000081568, Tmem164, Alg13, Vcf2, Gm4997, Ctps2, Asb11, Mospd2, Gm15232, Tmsb4x
